Organism: Drosophila melanogaster
Source: Alliance of Genome Resources disease annotations
Evidence codes: IEA electronic annotation

Associated genes (38):
- Cyp12d1-p (Cytochrome P450 12d1 proximal): marker via orthology, IEA based on CYP24A1 (Hsa)
- E5 (E5): marker via orthology, IEA based on EMX2 (Hsa)
- CtsB (Cathepsin B): marker via orthology, IEA based on CTSB (Hsa)
- GstT4 (Glutathione S transferase T4): implicated via orthology, IEA based on GSTT1 (Hsa)
- Cyp12a5 (Cytochrome P450 12a5): marker via orthology, IEA based on CYP24A1 (Hsa)
- Atg6 (Autophagy-related 6): marker via orthology, IEA based on BECN1 (Hsa), Becn1 (Rno)
- Gpxl (Glutathione peroxidase-like): implicated via orthology, IEA based on GPX3 (Hsa)
- Ercc1 (Ercc1): implicated via orthology, IEA based on ERCC1 (Hsa)
- Abl (Abl tyrosine kinase): implicated via orthology, IEA based on ABL1 (Hsa)
- GstT1 (Glutathione S transferase T1): implicated via orthology, IEA based on GSTT1 (Hsa)
- osa (osa): marker via orthology, IEA based on ARID1A (Hsa)
- Mmp2 (Matrix metalloproteinase 2): implicated via orthology, IEA based on MMP14 (Hsa)
- Cyp301a1 (Cytochrome P450 301a1): marker via orthology, IEA based on CYP24A1 (Hsa)
- Hr96 (Hormone receptor-like in 96): implicated via orthology, IEA based on VDR (Hsa)
- ems (empty spiracles): marker via orthology, IEA based on EMX2 (Hsa)
- Diap2 (Death-associated inhibitor of apoptosis 2): implicated via orthology, IEA based on BIRC3 (Hsa)
- Cyp312a1 (Cytochrome P450 312a1): implicated via orthology, IEA based on CYP19A1 (Hsa)
- Nos (Nitric oxide synthase): implicated via orthology, IEA based on NOS3 (Hsa)
- FoxP (Forkhead box P): implicated via orthology, IEA based on FOXP1 (Hsa)
- Sod2 (Superoxide dismutase 2 (Mn)): implicated via orthology, IEA based on Sod2 (Rno)
- Diap1 (Death-associated inhibitor of apoptosis 1): implicated via orthology, IEA based on BIRC3 (Hsa)
- Cyp12b2 (Cytochrome P450 12b2): marker via orthology, IEA based on CYP24A1 (Hsa)
- fkh (fork head): marker via orthology, IEA based on FOXA1 (Hsa)
- smo (smoothened): implicated via orthology, IEA based on Smo (Rno)
- CG33177 (uncharacterized protein): marker via orthology, IEA based on Ptges (Rno)
- Cyp49a1 (Cytochrome P450 49a1): marker via orthology, IEA based on CYP24A1 (Hsa)
- Pvr (PDGF- and VEGF-receptor related): implicated via orthology, IEA based on KDR (Hsa)
- CG33178 (uncharacterized protein): marker via orthology, IEA based on Ptges (Rno)
- Cyp12e1 (Cytochrome P450 12e1): marker via orthology, IEA based on CYP24A1 (Hsa)
- Cyp4ad1 (Cytochrome P450 4ad1): implicated via orthology, IEA based on CYP19A1 (Hsa)
- Cdc5 (Cell division cycle 5): marker via orthology, IEA based on CDC5L (Hsa)
- GstT3 (Glutathione S transferase T3): implicated via orthology, IEA based on GSTT1 (Hsa)
- Mgstl (Microsomal glutathione S-transferase-like): marker via orthology, IEA based on Ptges (Rno)
- CG7497 (uncharacterized protein): marker via orthology, IEA based on Ptger2 (Rno), Ptger3 (Rno), Ptger4 (Rno)
- GstT2 (Glutathione S transferase T2): implicated via orthology, IEA based on GSTT1 (Hsa)
- Cyp12c1 (Cytochrome P450 12c1): marker via orthology, IEA based on CYP24A1 (Hsa)
- Cyp12d1-d (Cytochrome P450 12d1 distal): marker via orthology, IEA based on CYP24A1 (Hsa)
- Cyp12a4 (Cytochrome P450 12a4): marker via orthology, IEA based on CYP24A1 (Hsa)

Disease: esophagus adenocarcinoma
An esophageal carcinoma that derives from epithelial cells of glandular origin.
Identifier: DOID:4914
Synonyms: adenocarcinoma of esophagus; esophageal adenocarcinoma; oesophageal adenocarcinoma
Parent terms: is a esophageal carcinoma; is a adenocarcinoma; is a Esophageal Neoplasms
Child terms with annotated genes: Barrett's adenocarcinoma (1)
